# myoclonic-atonic epilepsy

Organism: Caenorhabditis elegans
Source: Alliance of Genome Resources disease annotations
Evidence codes: IEA electronic annotation

An generalized epilepsy characterized by onset of multiple seizure types in the first few years of life and associated with poor prognosis. Affected individuals have cognitive regression and intellectual disability and that has material basis in heterozygous mutation in the SLC6A1 gene on chromosome 3p25.

Associated genes (6):
- chd-1 (Chromodomain-helicase-DNA-binding protein 1): implicated via orthology, IEA based on chd2 (Dre)
- glp-4 (Valine--tRNA ligase): implicated via orthology, IEA based on VAS1 (Sce)
- sax-3 (Protein sax-3): implicated via orthology, IEA based on robo1 (Dme)
- slc-25A10 (Mitochondrial dicarboxylate carrier): implicated via orthology, IEA based on DIC1 (Sce)
- snf-11 (Transporter): implicated via orthology, IEA based on SLC6A1 (Hsa)
- tbc-7 (Rab-GAP TBC domain-containing protein;TLDc domain-containing protein): implicated via orthology, IEA based on TBC1D24 (Hsa)

Identifier: DOID:0060475
Synonyms: childhood onset epileptic encephalopathy; early life seizures; early onset epileptic encephalopathy; EEOC; ELS; EPILEPSY WITH MYOCLONIC ATONIC SEIZURES
Parent terms: is a autosomal dominant disease; is a visual epilepsy; is a Myoclonic Epilepsies; is a Idiopathic Generalized Epilepsy
